Organism: Homo sapiens
Source: MSigDB 2026.2.Hs, Human Phenotype Ontology

Members (5):
HPGD KDM6B RAB3GAP2 SRCAP TCF4

Gene set: HP_BROAD_FINGERTIP
Broad fingertip. Increased width of the distal segment of a finger. [PMID:19125433]
Exact source: HP:0011300
